# Ventricular Tachycardia

Organism: Homo sapiens
Source: Enrichr library GeDiPNet 2023
Set type: genes associated with a disease
Resource: http://gedipnet.bicnirrh.res.in/

Genes (38):
TMEM43, CACNA1S, TNNT2, GYG1, EPO, KCNJ2, PKP2, RYR1, NOS3, GNAI2, DSG2, TRDN, CALM3, RYR2, HLA-DRB1, MYH7, JUP, ACADVL, KCNJ8, DSP, CSRP3, CALM2, CTNNA3, TPM1, ABCC9,
HCN4, TECRL, MYL2, BTNL2, SCN5A, TTN, CALM1, SLC25A20, NDUFB11, LMNA, NAA10, CASQ2, NPPB
